Phenotype: Increased bone density with cystic changes
Species: Homo sapiens
Database: Human Phenotype Ontology gene annotations
Identifier: HP:0005700
Parent terms: is a Increased bone mineral density

Genes with this phenotype in their diseases (2):
- STX16 (syntaxin 16): Pseudohypoparathyroidism type 1B (ORPHA:94089, occasional)
- GNAS (GNAS complex locus): Pseudohypoparathyroidism type 1B (ORPHA:94089, occasional)
